Gene list: centromeric DNA binding (GO:0019237)
Species: Saccharomyces cerevisiae
Database: YeastEnrichr library GO Molecular Function 2018
Set type: genes annotated to a Gene Ontology molecular function

Genes (12):
CBF1 CBF2 CDC5 CEP3 CNN1 CSE4 CTF13 FKH1 ISW2 MIF2 MSH3 WIP1
